GO term: saliva secretion
Species: Gallus gallus
Database: Gene Ontology annotations
Description: The regulated release of saliva from the salivary glands. In man, the saliva is a turbid and slightly viscous fluid, generally of an alkaline reaction, and is secreted by the parotid, submaxillary, and sublingual glands. In the mouth the saliva is mixed with the secretion from the buccal glands. In man and many animals, saliva is an important digestive fluid on account of the presence of the peculiar enzyme, ptyalin.
Identifier: GO:0046541
Synonyms: salivation
Parent terms: is a body fluid secretion; is a digestive system process; is a secretion by tissue
Aspect: biological process
Evidence codes: IEA electronic annotation

Genes annotated directly (2):
- SLC4A9 (solute carrier family 4 member 9): involved in, IEA
- CHRM3 (cholinergic receptor muscarinic 3): involved in, IEA
